Disease: autosomal recessive nonsyndromic deafness 84B
Species: Rattus norvegicus
Database: Rat Genome Database disease ontology annotations
Description: An autosomal recessive nonsyndromic deafness that has material basis in mutation in the OTOGL gene on chromosome 12q21.
Identifier: DOID:0110530
Synonyms: autosomal recessive deafness 84B; AUTOSOMAL RECESSIVE NONSYNDROMIC HEARING LOSS 84B; DFNB84B; OTOGL-related condition; OTOGL-RELATED DISORDERS
Parent terms: is a autosomal recessive nonsyndromic deafness
Evidence codes: ISO sequence orthology

Genes annotated directly (1):
- Otogl (otogelin-like): ISO from OMIM; ISO from ClinVar PMID:16199547
